# osteogenesis imperfecta type 15

Organism: Homo sapiens
Source: Alliance of Genome Resources disease annotations
Evidence codes: IAGP association of genotype and phenotype

An osteogenesis imperfecta that has material basis in mutation in the WNT1 gene on chromosome 12q13.

Associated genes (1):
- WNT1 (Wnt family member 1): implicated, IAGP

Identifier: DOID:0110347
Synonyms: OI15; OI, type XV; osteogenesis imperfecta type XV
Parent terms: is a autosomal recessive disease; is a osteogenesis imperfecta
